# PMC8127234-12885 2021 8319 MOESM2 ESM.docx-0-CREB3L1 CREB3L1

Organism: Homo sapiens
Source: Enrichr library Rummagene transcription factors
Set type: gene sets mined from supplementary tables of open-access papers
Resource: https://rummagene.com/

Genes (751):
A2M, ABCB5, ABCD2, ABI3, ACAP1, ACP5, ACSL5, ADAM19, ADAMDEC1, ADGRE1, ADGRE2, ADGRE5, ADH1A, ADH1B, ADH1C, ADORA3, ADTRP, AGAP2, AIF1, AIM2, ALK, ALOX15B, ALOX5AP, AMPD1, ANKRD22,
AOAH, AP1S2, APOBR, APOC1, APOC2, APOE, APOL1, APOL2, APOL3, APOL4, AQP9, ARHGAP15, ARHGAP25, ARHGAP30, ARHGAP9, ARHGDIB, ARL11, ART4, ASB2, ASCL2, ATP6V0D2, BASP1, BATF, BCAT1, BCL2A1,
BIN2, BIRC7, BLK, BMF, BST2, BTK, C1QA, C1QB, C1QC, C1QL4, C1R, C1S, C2, C3, C3AR1, C4BPA, C5AR1, C5AR2, C7, CADM3, CALHM2, CALHM6, CAMK1G, CAMK4, CAMP,
CARD9, CARMIL2, CASS4, CBR3, CCDC69, CCDC80, CCL15, CCL18, CCL19, CCL2, CCL21, CCL22, CCL23, CCL3, CCL3L1, CCL3L3, CCL4, CCL4L1, CCL4L2, CCL5, CCL8, CCR1, CCR2, CCR4, CCR5,
CCR7, CCRL2, CD14, CD163, CD180, CD19, CD2, CD200R1, CD200R1L, CD207, CD209, CD226, CD244, CD247, CD27, CD28, CD300A, CD300C, CD300LB, CD300LF, CD33, CD36, CD37, CD38, CD3D,
CD3E, CD3G, CD4, CD40LG, CD44, CD48, CD5, CD52, CD53, CD5L, CD6, CD69, CD7, CD74, CD79A, CD79B, CD80, CD83, CD84, CD86, CD8A, CD8B, CD8B2, CD96, CDA,
CDH23, CEACAM21, CEBPA, CELF2, CES1, CES1P1, CFD, CFH, CFP, CGNL1, CHD5, CHI3L1, CHIT1, CHRDL1, CHRNA1, CIITA, CLEC10A, CLEC12A, CLEC4A, CLEC4E, CLEC7A, CMKLR1, CNRIP1, COL22A1, COL6A3,
COLEC12, CORO1A, CP, CPNE5, CPXM1, CR1, CR1L, CRHBP, CRTAC1, CRTAM, CRYBB1, CSF1R, CSF2RA, CSF2RB, CSF3R, CST7, CSTA, CTHRC1, CTLA4, CTSE, CTSK, CTSS, CTSW, CWH43, CXCL10,
CXCL11, CXCL12, CXCL13, CXCL9, CXCR2, CXCR3, CXCR4, CXCR5, CXCR6, CYBB, CYGB, CYP2S1, CYRIA, CYSLTR1, CYTH4, CYTIP, DAPL1, DAPP1, DCN, DCSTAMP, DEF6, DERL3, DHRS9, DNAJC5B, DNASE2B,
DOCK10, DOCK2, DOK2, DOK3, DPEP2, DTHD1, DUSP2, EFEMP1, EIF1AX, EIF1AY, ELFN1, ELMO1, EMB, EMILIN1, EOMES, EPSTI1, EVI2A, EVI2B, F13A1, FABP5, FABP5P3, FAIM2, FAM180A, FAM20A, FAM78A,
FAP, FASLG, FCER1A, FCER1G, FCER2, FCGR1A, FCGR1BP, FCGR2A, FCGR2B, FCGR2C, FCGR3A, FCGR3B, FCMR, FCN1, FCN2, FCRL2, FCRL3, FCRL5, FCRL6, FCRLA, FERMT3, FGA, FGB, FGD2, FGG,
FGR, FLI1, FMO3, FOLR2, FOLR3, FOS, FOSB, FPR1, FPR2, FPR3, FUT7, FXYD5, FYB1, GAL3ST4, GAPT, GAS7, GBP5, GFI1, GGT5, GGTA1, GIMAP1, GIMAP4, GIMAP5, GIMAP6, GIMAP7,
GIMAP8, GLDN, GLIPR1, GMFG, GNA15, GNB4, GNG2, GNGT2, GPAT2, GPNMB, GPR141, GPR171, GPR174, GPR18, GPR183, GPR34, GPR55, GPR65, GPR68, GPR82, GPR84, GPSM3, GRAMD1B, GRAP2, GSDMA,
GSTA1, GSTA2, GSTA3, GSTA5, GTSF1, GZMA, GZMB, GZMH, GZMK, GZMM, HAMP, HAPLN3, HAVCR2, HCAR2, HCAR3, HCK, HCLS1, HCST, HENMT1, HEPH, HGF, HHEX, HK3, HLA-DMA, HLA-DMB,
HLA-DOA, HLA-DOB, HLA-DQA1, HLA-DQA2, HLA-DQB1, HLA-DQB2, HLA-DRA, HLA-DRB1, HLA-DRB3, HLA-DRB4, HLA-DRB5, HLX, HMOX1, HOPX, HP, HPR, HPSE, HS3ST2, HS3ST3A1, HSD11B1, HTR2B, HTR7, HTRA4, HVCN1, ICAM4,
ICOS, IFI30, IGF1, IGSF6, IKZF1, IKZF3, IL10, IL10RA, IL12RB1, IL15RA, IL16, IL1B, IL1RN, IL21R, IL2RA, IL2RB, IL2RG, IL34, IL6, IL7R, INMT, IRAG2, IRAK3, IRF4, IRF8,
ISLR, ITGA4, ITGAD, ITGAL, ITGAM, ITGAX, ITGB2, ITIH3, ITK, ITLN1, ITLN2, ITM2A, JAML, JCHAIN, KBTBD8, KCNAB2, KCNE1, KCNJ5, KCNMB1, KCNN4, KIF21B, KLHL6, KLRB1, KLRC4-KLRK1, KLRK1,
KRT36, KYNU, LAG3, LAIR1, LAIR2, LAPTM5, LAT2, LCK, LCP1, LCP2, LEF1, LGALS12, LGALS9, LGALS9B, LGALS9C, LILRA1, LILRA2, LILRA3, LILRA4, LILRA5, LILRA6, LILRB1, LILRB2, LILRB5, LOXL3,
LPAR5, LPL, LRRC2, LRRC25, LSP1, LST1, LTB, LTF, LUM, LY75, LY75-CD302, LY86, LY9, LY96, LYL1, LYZ, MAFB, MAN1C1, MAP4K1, MARCO, MATK, MCEMP1, MCHR1, ME1, MEI1,
MELTF, MFAP5, MFNG, MFSD2A, MGP, MILR1, MLPH, MMP2, MMP9, MNDA, MPEG1, MRC1, MS4A1, MS4A4A, MS4A4E, MS4A6A, MS4A6E, MS4A7, MSR1, MX1, MX2, MYO1F, MYO1G, NAALADL1, NCF1,
NCF1B, NCF1C, NCF2, NCF4, NCKAP1L, NCR3, NELL2, NFAM1, NINJ2, NIPAL4, NKAIN4, NKG7, NLRC4, NLRP1, NLRP12, NLRP3, NMRK2, NNMT, NOD2, NPL, NRP2, NRROS, OAS2, OLFML3, OLR1,
OSCAR, OSM, OTOA, P2RX1, P2RX7, P2RY10, P2RY13, PALD1, PARVG, PCED1B, PDCD1, PDCD1LG2, PDE1B, PDE4B, PDGFRA, PDPN, PECAM1, PID1, PIK3CG, PIK3R5, PIK3R6, PILRB, PKD2L1, PLA2G2D, PLA2G7,
PLAC8, PLAUR, PLB1, PLCB2, PLD4, PLEK, PLEKHO1, PLIN2, PNOC, PODN, POSTN, POU2AF1, POU2F2, PPP1R16B, PRAM1, PRDM1, PRDM8, PRELP, PREX1, PRF1, PRKCB, PRKCH, PRR5L, PSTPIP1, PTAFR,
PTCRA, PTGDR, PTGDS, PTGER4, PTGIR, PTGS1, PTGS2, PTPN22, PTPN7, PTPRC, PYHIN1, RAB42, RAMP1, RARRES1, RASAL3, RASGRP2, RASGRP4, RASSF2, RASSF5, RBP1, RCSD1, REG1A, REG1B, REG3G, RFLNA,
RFTN1, RGS1, RGS18, RHOH, RIPK3, RNASE1, RNASE2, RNASE3, RNASE6, ROR2, RTN1, RUBCNL, RUNX3, S100A4, S100A8, S100A9, S100B, S1PR4, SAA1, SAA2, SAMSN1, SASH3, SCIMP, SCML4, SDS,
SELENOM, SELL, SELP, SELPLG, SEMA6B, SEMA7A, SERPINA3, SERPINE1, SERPINF1, SFRP1, SH2D1A, SH2D2A, SIDT1, SIGLEC1, SIGLEC10, SIGLEC11, SIGLEC14, SIGLEC16, SIGLEC24P, SIGLEC5, SIGLEC6, SIGLECL1, SIRPB1, SIRPG, SIT1,
SLA, SLAMF1, SLAMF6, SLAMF7, SLAMF8, SLC13A3, SLC15A3, SLC1A3, SLC24A4, SLC29A3, SLC2A14, SLC2A3, SLC2A5, SLC37A2, SLC38A5, SLC43A1, SLC43A3, SLC7A7, SLC7A8, SLC9A9, SLCO2B1, SLFN12, SLFN12L, SNCA, SNX20,
SOWAHD, SP140, SP140L, SPI1, SPIB, SPN, SRGN, ST8SIA1, ST8SIA4, STAB1, STEAP4, STING1, STX11, SVEP1, SYNE3, TAC1, TAGAP, TASL, TBC1D10C, TBX21, TBXAS1, TCL1A, TESPA1, TEX11, THEMIS,
TIAM1, TIFAB, TIGIT, TIPE2, TLR4, TLR7, TLR8, TM4SF19, TM6SF1, TMC8, TMEM119, TMEM150B, TMEM156, TMEM255A, TMEM273, TMEM52B, TNFRSF13B, TNFRSF17, TNFRSF1B, TNFRSF8, TNFRSF9, TNFSF13B, TNFSF8, TNNI2, TPRG1,
TRAF3IP3, TRAT1, TREM1, TREM2, TRIM63, TRPM2, TRPV2, TSPAN8, TYROBP, UBASH3A, UBD, UCP2, UTY, VAV1, VNN1, VSIG4, WAS, WDFY4, WNT10A, XCL1, XCL2, ZAP70, ZBP1, ZC3H12D, ZNF804A,
ZNF831

Study: PMC8127234
